16622258-SuppTable2
Homo sapiens, Harmonizome dataset GeneSigDB Published Gene Signatures

Study: PMID:16622258
Link: http://genesigdb.org/genesigdb/signaturedetail.jsp?signatureId=16622258-SuppTable2
Set type: PubMedID
Association: gene-PubMedID associations by PubMedID of publication reporting gene signature
Measurement: association by data aggregation

Genes (422):
ABCB8 ABCD1 ACSS3 ACTB ACTG2 ADCK1 ADCY3 AGK AGTRAP AK9 AKAP1 AKR1C1 ALG1 ALG2 ALKBH4 ANAPC15 APBB2 APIP ARAF ARHGEF39 ARID1A ARMC8 ARSG ASF1B ASH2L
ASPSCR1 ATG10 ATP11A ATP5MF ATP6V1C2 ATP6V1F AURKB AVL9 B4GALT1 B4GALT2 BAK1 BAMBI BBS1 BCCIP BCL6 BHLHE40 BICRA BIRC7 BLOC1S4 BMAL1 BMP4 BMS1 BRAP BRD8 C11orf71
C19orf33 C1orf56 C1QTNF3 CACNA1H CACNG4 CACTIN CARM1 CCDC22 CCM2 CCN1 CCN5 CCND3 CCNL1 CD1C CD27 CDC123 CDC16 CDC42EP1 CDK2AP1 CEP83 CERS2 CHD8 CHEK2 CHLSN CHMP2A
CHST3 CLEC7A CLIP2 COL12A1 COPB1 COQ8B CORO1C CPAP CPM CPXM1 CRAMP1 CREB3 CRYBB2P1 CSNK2A2 CTDSPL2 CTTNBP2NL CYBC1 CYP1B1 CYP27A1 CYTH2 DAB2IP DAPK2 DCTPP1 DDX56 DEPTOR
DGCR8 DGKG DHRS4 DNAAF5 DNAJC30 DOP1A DRG1 DTYMK EIF2A EIF2AK2 ELOVL5 EMC9 ENC1 ENTPD7 EP300 EPHB3 EPS8L2 ERP44 ESPL1 ETV5 EVL EXOC7 EXT2 FAM114A2 FAM149B1
FAM20A FAM219A FAM8A1 FBH1 FBXO17 FGA FGD1 FNTA FNTB FOS FOXC1 GALK2 GBA1 GBF1 GFPT2 GNB4 GNG11 GNL2 GNL3 GPNMB GPRC5A GPRC5C GRAMD4 GRHL1 GRM4
GSDMB HELLS HEMK1 HESX1 HIVEP1 HOXB6 HPS4 IARS1 ICAM3 IFFO2 INPP4B IPO4 IQCB1 ISOC1 JCAD JPH4 KAT8 KATNIP KBTBD2 KCND1 KDELR3 KDM7A KEAP1 KIF16B LAT
LDLR LDLRAD4 LENG8 LMO4 LPAR2 LRP5 MCUR1 MEAF6 METAP1 METTL5 MEX3B MEX3C MICA MICAL1 MINDY3 MKRN2 MPHOSPH6 MPP1 MRPL2 MRPL30 MRPL37 MRPS22 MRPS30 MRPS31 MRS2
MTMR2 MTOR MTPAP MTRF1 MTX2 MUL1 MYBBP1A MYO5A MYO9A NANOG NDST2 NDUFS1 NF1 NFIB NFX1 NINL NIT1 NMNAT1 NOA1 NOC2L NPAS2 NPY1R NRDC NT5C NT5C2
NT5C3B NUDT5 OAT OBSL1 OPTN ORC5 OSBPL3 OXSR1 P3H2 PABPC4 PACSIN2 PAFAH1B3 PAFAH2 PCTP PCYOX1L PDE9A PDIA2 PDPR PEBP1 PECR PEPD PEX6 PGD PHB1 PHC1P1
PHKG2 PIGS PIK3C2B PITPNM2 PKN3 PLAGL2 PLCB4 PLCXD1 PLEKHG2 PLEKHS1 PLPP5 PLXNA1 PNKP POFUT2 POLR1D POMP PPIL1 PRAF2 PRDX1 PRKAB1 PRKCH PRKCZ PROCR PRPF18 PRPF6
PRPSAP2 PRRC2C PSD4 PSMC3IP PSME2 PSMG2 PTP4A1 PTPN13 PTPRU PYGO2 PYROXD2 RAB32 RAB5A RAD51C RASA3 RASAL1 RASL11B RASSF1 RBCK1 RBM10 RCAN1 REEP2 REN RGS2 RHEB
RHNO1 RHOBTB1 RHOBTB3 RIOX2 RITA1 RMDN3 RNF220 RPP38 RPTOR RRAGC RRP9 RSU1 RWDD1 SALL2 SCAMP3 SCYL3 SEC14L2 SERGEF SETBP1 SF3A2 SGSH SIRAL2 SIRPA SLC1A3 SLC35B2
SLC39A11 SLC39A14 SLC6A8 SLX1A SMC3 SMG9 SMU1 SMURF2 SMYD3 SOX13 SOX9 SP140L SPIDR SRC SRF SRI SRXN1 SSR1 ST7 STARD7 STEAP3 STK32B SUMO2 SUPT16H SUPT4H1
SUSD2 TAF1 TANGO2 TBC1D1 TBC1D16 TBCB TCF3 TCFL5 TCP11L1 TGIF2 THAP8 THNSL2 THUMPD2 TIMM17B TIMM23 TMEM25 TMEM69 TMEM91 TMEM94 TNRC18 TOR1B TP53BP1 TP53RK TPCN1 TRIM41
TRIP10 TRIP6 TSPAN15 TTC14 TTPAL TUBGCP3 TYW1 UAP1 UBA1 UBAP2 UBE2A UBE2D4 UBQLN4 UBTF UPF2 USP12 USP5 UST UTP20 VAV3 VCPKMT VIP VPS25 WBP11 WDCP
WDR5B WFDC2 WNK2 WNT5B WRAP73 XRN2 XTBD1P2 ZC2HC1A ZC3H10 ZDHHC14 ZDHHC6 ZEB1 ZFAND5 ZNF160 ZNF285 ZNF335 ZNF346 ZNF41 ZNF419 ZNF48 ZNF502 ZPR1
